Gene set: regulation of protein catabolic process (GO:0042176)
Species: Danio rerio
Database: FishEnrichr library GO Biological Process 2018
Set type: genes annotated to a Gene Ontology biological process

Genes (25):
apc2, arel1, asb11, asb5a, asb5b, cdkn1ba, cdkn1bb, hecw1b, hecw2a, hecw2b, itcha, itchb, nedd4a, nedd4l, oaz1a, oaz1b, oaz2a, oaz2b, sirt2, smurf1, smurf2, vip, vipb, wwp1, wwp2
